Organism: Homo sapiens
Source: Enrichr library CellMarker Augmented 2021
Set type: marker genes of a cell type
Resource: http://biocc.hrbmu.edu.cn/CellMarker/

Genes (100):
- CD300LF (CD300 molecule like family member f)
- LY86 (lymphocyte antigen 86)
- IGSF6 (immunoglobulin superfamily member 6)
- C1orf162 (chromosome 1 open reading frame 162)
- CCR1 (C-C motif chemokine receptor 1)
- CD86 (CD86 molecule)
- SNX20 (sorting nexin 20)
- ITGAM (integrin subunit alpha M)
- CD300C (CD300c molecule)
- TAGAP (T cell activation RhoGTPase activating protein)
- CD1C (CD1c molecule)
- PLEK (pleckstrin)
- CD300LB (CD300 molecule like family member b)
- SLA (Src like adaptor)
- BIN2 (bridging integrator 2)
- CLEC9A (C-type lectin domain containing 9A)
- LAT2 (linker for activation of T cells family member 2)
- TIPE2 (TNF alpha induced protein 8 like 2)
- P2RY13 (purinergic receptor P2Y13)
- CD53 (CD53 molecule)
- AOAH (acyloxyacyl hydrolase)
- SAMSN1 (SAM domain, SH3 domain and nuclear localization signals 1)
- TFEC (transcription factor EC)
- PIK3R5 (phosphoinositide-3-kinase regulatory subunit 5)
- MNDA (myeloid cell nuclear differentiation antigen)
- NLRP3 (NLR family pyrin domain containing 3)
- LILRA4 (leukocyte immunoglobulin like receptor A4)
- HAVCR2 (hepatitis A virus cellular receptor 2)
- TYROBP (transmembrane immune signaling adaptor TYROBP)
- LILRB2 (leukocyte immunoglobulin like receptor B2)
- CYTH4 (cytohesin 4)
- SIGLEC7 (sialic acid binding Ig like lectin 7)
- SIGLEC5 (sialic acid binding Ig like lectin 5)
- CD48 (CD48 molecule)
- PARVG (parvin gamma)
- RNASE6 (ribonuclease A family member 6)
- GAPT (GRB2 binding adaptor protein, transmembrane)
- OSM (oncostatin M)
- NFAM1 (NFAT activating protein with ITAM motif 1)
- CLEC12A (C-type lectin domain family 12 member A)
- FGR (FGR proto-oncogene, Src family tyrosine kinase)
- LILRB1 (leukocyte immunoglobulin like receptor B1)
- CLEC7A (C-type lectin domain containing 7A)
- JAML (junction adhesion molecule like)
- SASH3 (SAM and SH3 domain containing 3)
- MS4A14 (membrane spanning 4-domains A14)
- CCR5 (C-C motif chemokine receptor 5)
- LILRA1 (leukocyte immunoglobulin like receptor A1)
- FCER1G (Fc epsilon receptor Ig)
- IL10RA (interleukin 10 receptor subunit alpha)
- NCF1 (neutrophil cytosolic factor 1)
- CD300A (CD300a molecule)
- LST1 (leukocyte specific transcript 1)
- LCP2 (lymphocyte cytosolic protein 2)
- CCL4L2 (C-C motif chemokine ligand 4 like 2)
- SIGLEC14 (sialic acid binding Ig like lectin 14)
- BTK (Bruton tyrosine kinase)
- CTSS (cathepsin S)
- PILRA (paired immunoglobin like type 2 receptor alpha)
- MS4A7 (membrane spanning 4-domains A7)
- HCK (HCK proto-oncogene, Src family tyrosine kinase)
- ARHGAP9 (Rho GTPase activating protein 9)
- GPR183 (G protein-coupled receptor 183)
- CD83 (CD83 molecule)
- SIGLEC9 (sialic acid binding Ig like lectin 9)
- NCF1B (neutrophil cytosolic factor 1B (pseudogene))
- HCST (hematopoietic cell signal transducer)
- CD52 (CD52 molecule)
- CYBB (cytochrome b-245 beta chain)
- PIK3R6 (phosphoinositide-3-kinase regulatory subunit 6)
- EVI2B (ecotropic viral integration site 2B)
- ITGAX (integrin subunit alpha X)
- BCL2A1 (BCL2 related protein A1)
- TLR8 (toll like receptor 8)
- CCL4 (C-C motif chemokine ligand 4)
- MPEG1 (macrophage expressed 1)
- IRF8 (interferon regulatory factor 8)
- DPEP2 (dipeptidase 2)
- GMFG (glia maturation factor gamma)
- ALOX5AP (arachidonate 5-lipoxygenase activating protein)
- AIF1 (allograft inflammatory factor 1)
- CCL3L3 (C-C motif chemokine ligand 3 like 3)
- WDFY4 (WDFY family member 4)
- CSF2RB (colony stimulating factor 2 receptor subunit beta)
- NCF4 (neutrophil cytosolic factor 4)
- CCL3 (C-C motif chemokine ligand 3)
- FCGR2B (Fc gamma receptor IIb)
- FGD2 (FYVE, RhoGEF and PH domain containing 2)
- CYTIP (cytohesin 1 interacting protein)
- C3AR1 (complement C3a receptor 1)
- TLR7 (toll like receptor 7)
- GPR65 (G protein-coupled receptor 65)
- TNFSF8 (TNF superfamily member 8)
- CLEC4A (C-type lectin domain family 4 member A)
- LAPTM5 (lysosomal protein transmembrane 5)
- NCKAP1L (NCK associated protein 1 like)
- SPI1 (Spi-1 proto-oncogene)
- PTPRC (protein tyrosine phosphatase receptor type C)
- ITGB2 (integrin subunit beta 2)
- NCF1C (neutrophil cytosolic factor 1C (pseudogene))

Set: Dendritic cell:Blood
